Organism: Homo sapiens
Source: ChEA3 tissue library, breast
Content: genes co-expressed with the factor in samples of this tissue

Co-expressed genes (300):
TAP1, BATF2, GBP1, WARS1, IFIH1, EPSTI1, IRF1, UBE2L6, LAP3, CXCL11, IFI35, IFIT3, PSMB9, PARP14, RIGI, LGALS4, TRIM31, OAS2, IFIT1, TAP2, OASL, MX1, KRT20, CXCL10, OAS1,
LAMP3, CFB, SFTA2, OAS3, PARP9, DTX3L, TM4SF4, IL22RA1, GBP4, ELOVL3, IFIT2, CMPK2, PLSCR1, NTSR1, DHX58, PLAAT2, IFI44, PLAAT4, IDO1, NMUR2, APOL2, APOL1, STAT1, NUB1, XXBAC-BPG181B23.6,
DASS-397D15.4, XXBAC-BPG170G13.31, OPTN, PSMB8, PSMB10, SECTM1, SAMD9L, NMI, USP18, SAMD9, HTR3E, RTP4, TRANK1, IFIT5, IFI44L, SP110, ITPKA, HLA-F, GBP5, HERC6, LGALS9, UBD, TAPBP, BTN3A3, SLC15A3,
LGALS17A, IFITM1, TRIM14, DDX60, DDX60L, TRIM69, FUT4, HERC5, S100P, HELZ2, ZNFX1, CALML4, ICAM1, TRIM21, XAF1, ANXA10, NLRC5, GBP3, PATL1, TRIM15, MYD88, HNF4G, BTN2A2, RSAD2, IKBKE,
CD74, GCNT3, RAET1L, TRIM26, ERAP1, MYRF, IL32, CCR5, ISG20, IFNL4, PTGES3P1, SAMHD1, SQOR, TRIM5, GBP2, XXBAC-BPG246D15.9, CASP1, IRF7, RPS17P11, SLC25A28, LCE5A, EFNA2, ANKRD22, ACKR4, KLHDC7B,
MYRFL, CD82, HOXB9, CD274, HLA-C, SLC25A22, IFNL1, ADAR, B2M, HLA-DMA, IFI6, IFNB1, SHFL, RBCK1, IFITM3, TSPAN8, ETV6, ERAP2, RNF19B, STAT2, ACP2, PSME2, OR2I1, TNFSF10, EIF2AK2,
CXCL9, CCL5, RP11-730A19.9, MX2, TMEM62, SLFN5, HCG4P5, TRBJ2-2, LGALS3BP, CYP2S1, RFFL, IFI30, ZBED10P, HLA-E, STAT3, TRBV10-2, SCO2, CHAC1, PML, PARP12, IFI27, SP100, RNF213, BST2, LY6E,
ADM2, TYMP, RP11-638I2.10, AP001052.1, HLA-DOB, MOV10, ZC3HAV1, GPT2, APOL6, RELB, CALHM6, HLA-B, HKDC1, MUC13, SNTB1, PPP4R4, ST6GAL1, PIWIL4, TRBJ1-4, HLA-DPA1, GRB10, VAMP5, EREG, SDR16C5, LTO1P1,
TDRD7, SP6, IL12RB2, HLA-DRA, FOXP4, BTN2A1, CLRN3, GPX2, LCE3A, PIK3AP1, LY75, CXCL16, PRSS1, ADAP1, SPDYE17, EPS8L3, GZMK, GTPBP2, ZNF883, LMO4, TRIM22, VDAC2P2, CD2AP, H1-0, HLA-DRB1,
RCN1, NFKBIE, TMEM123, AK2, TNFAIP2, HLA-DRB3, IGKV1D-39, PHF21A, TAS2R60, IL4I1, SRC, SOCS1, APOL3, B4GALNT3, C11orf16, VCAM1, CHI3L2, SLC12A7, CEACAM1, BAIAP2L1, FAAH2, HLA-DQB1, FTHL17, STX19, SP140L,
RPA4, BIRC3, RP11-43P8.2, RP4-614O4.11, CCR2, RTN3, SPINK1, IRF8, ST14, GZMM, TTLL4, FOXC1, POU2AF3, ACSL5, TMEM54, TRAV19, RHBDF2, IGHV3-23, IRF2, IGKV1-33, CRABP2, PHF11, ELL3, MAJIN, FBXO6,
PNMA5, TRBJ2-3, GSDMD, CTNND1, HAPLN3, MTF1, FZD9, PAIP1P1, N4BP1, PIM2, AIG1P1, MYO1G, GOLGA7, HLA-DMB, PGA5, PARP10, CLEC7A, EHF, AC009961.5, TTYH3, RP11-712B9.6, LYZ, FOXA3, CA5BP1, TRBJ1-2

Transcription factor: ETV7 (ETS variant transcription factor 7)
